Relations of Homo sapiens C1R in curated interaction databases, through Pathway Commons

C1R interacts with BIRC2 (IntAct/BioGRID) [PMID 28514442, 33961781]; C1QA (BioGRID/HPRD) [PMID 10878362]; C1QB (HPRD) [PMID 1370572]; C1RL (IntAct/BioGRID) [PMID 28514442, 33961781]; C1S (IntAct/BioGRID/HPRD) [PMID 2372546, 2387866, 10092586, 10878362, 12645945, 12788922 and 3 more]; C3 (HPRD) [PMID 12645945]; CSNK2A1 (HPRD) [PMID 8635594]; DISC1 (IntAct) [PMID 31413325]; DSG4 (BioGRID) [PMID 33961781]; EP300 (BioGRID) [PMID 21988832]; LRRC15 (IntAct/BioGRID) [PMID 28514442]; PCK1 (BioGRID) [PMID 21988832]; PTX3 (HPRD) [PMID 12645945]; SERPING1 (BioGRID/HPRD) [PMID 6282262]; SNX27 (BioGRID) [PMID 34315543]; ZFP36L2 (BioGRID) [PMID 29449217]; ZRANB1 (BioGRID) [PMID 35944360].